Organism: Caenorhabditis elegans
Source: WormEnrichr library Anatomic Associations WormBase 2018
Set type: genes associated with an anatomical structure

Genes (31):
ace-2 add-1 ast-1 cam-1 cank-26 cfi-1 cho-1 deg-1 glr-1 glr-2 grk-2 grld-1 gur-3 inx-6 kel-8 lgc-35 magi-1 nmr-1 pdf-2 pdfr-1 rab-6.1 rig-1 rig-5 tol-1 unc-103
unc-17 unc-3 unc-42 unc-7 unc-8 unc-9

Set: AVDR(WBbt:0003865)
